layer 1 of RSC
Mus musculus (genes given as human orthologs), Harmonizome dataset Allen Brain Atlas Adult Mouse Brain Tissue Gene Expression Profiles

Set type: tissue
Association: gene-tissue associations by differential expression of gene across tissues
Measurement: gene expression by in situ hybridization

High expression (640):
BNIP3L, TMEM236, CERCAM, LOC102723545, FERD3L, OR6F1, ACSM4, RSF1, SIRT1, AGBL1, SLC25A45, SCO1, CDC25C, ADAM17, PRPF38A, EPHA5, SLC10A3, DDX42, ARF1, RTF2, BAIAP2L2, SDR42E1, MYOCD, RP9, AGGF1,
RPH3AL, SLC8B1, ADAM12, SSMEM1, DUSP23, CDRT4, DDX19A, EXOC3L1, RHCG, SKAP2, IGDCC3, ST6GALNAC6, OR5AR1, ZBTB43, VTI1A, TRRAP, OSBPL11, SLAMF6, PRSS16, POLR2C, ANKRD17, SAMD7, DTYMK, FBXL3, TERF2,
ARTN, UBXN2B, INSM2, PLA2G2D, CCL4, RGS18, AHRR, BHLHE40, HAUS7, OSBPL10, ACOT12, CCNYL1, ZDHHC24, SFRP5, NAA20, TGIF2LX, NAGK, UCHL5, CTSG, TMOD4, GPD2, RHBG, ITIH1, FBXL20, JAGN1,
MSH4, SNRNP27, MRPS24, TBX4, BLNK, KLK7, DCC, TSLP, ZAR1, NLRP6, SBDS, KNSTRN, ARHGEF7, ZNF560, IL1R2, NDEL1, POLE, GNG12, GLB1L2, CHEK1, DHTKD1, TDRD6, SATB1, CRX, ABCB6,
MSR1, CD2BP2, SPIB, SPTBN4, NIFK, MYL2, ZNF729, POLA2, MGRN1, BIK, LHX2, CLDN9, RDH10, ATRIP, HECW1, ARFIP2, ZMIZ2, MAST3, NEU1, GPRASP1, WDR62, ZNF239, NIM1K, ANKRD22, RNF207,
KLF5, CST6, UBE2I, CEP170B, CCAR2, DNAJB8, NRAS, MRPL55, AKR1C3, CNTN3, SUN1, HDAC4, KIFBP, AKT3, SYN1, ANKLE2, CRYL1, PPP4R3B, CD300LF, LAMC2, HOXC10, ALDOA, SART1, NOP53, HSD17B6,
TNFAIP2, OR2T1, PRKCZ, LRRC8B, DENND1C, ERN1, TOP2B, PCBD2, CHMP2B, NFKBID, HCAR1, MACROD2, NAA16, TAFA2, ZNF473, GLOD5, PABPN1L, ATG4C, GRPR, KBTBD2, DRP2, GNPDA1, FDX1, SMARCC1, CFAP53,
PDLIM1, GSC2, ADCK1, XKR7, DNAJC28, ZBTB33, DNM1L, ZNF641, RBL1, STUB1, KHDRBS3, GORASP1, PXDN, RPP25L, TGM5, CDH12, MYBPC3, NT5C1B, TRAK2, TMEM255B, PCNA, P2RY6, MAPK8, SLC6A7, PACS1,
GXYLT2, NPL, ZBED3, VPS26A, LRRC19, MEMO1, PHRF1, POLR3C, SMNDC1, CCDC27, NTAN1, HOXA5, CRYZL1, VPS72, DR1, CLEC4F, OXGR1, PCDHA5, ATP12A, HNRNPK, TMEM167B, ARHGEF16, ZNF428, SNX18, NR3C1,
IFITM5, CRLS1, IFT38, AK1, TPRKB, TIMM10B, MET, PCTP, TP53INP1, TMC1, TRIM6-TRIM34, MFSD11, NQO1, LY6G5B, CASP4, TRIAP1, ARX, SLC16A12, TIMM8B, MAFF, SFXN3, PRG2, KCNIP3, TMEM45B, CAP2,
TAOK1, DTWD1, SLC14A2, RPGRIP1, ZBTB16, MPHOSPH6, DNAJB13, PSMD13, CD7, RARG, PSMD3, AGPAT2, CYTL1, PHC1, LEMD3, SATB2, LRRC25, UNC50, DPP10, MSL2, KLC3, ZNF112, MYADM, TENT2, OMD,
LINGO1, ADCY8, DSN1, SLC30A7, THRA, ENOPH1, CHL1, TBCCD1, NUP62, OVCH2, CHP2, E2F8, XKR5, XPOT, SLMAP, EFR3A, SLC17A4, OR6A2, NPY1R, WDSUB1, TANC2, MIB2, FIZ1, SLC25A36, DIABLO,
POU5F1, CD3E, PPP1R17, TNPO3, REN, SPATA21, NKAP, IL31RA, ABCB7, ING2, PSMD2, KHDRBS2, SLITRK1, DOK5, HHIPL2, DIS3L2, FEZF2, YPEL3, INTS12, SPATC1, CFAP119, FNDC3A, ZNRF2, CA5B, HS6ST3,
RXFP1, SERPINB13, AGBL4, STRN4, LAMC1, DSC3, CACNB4, CHMP1A, VPS37B, HOXD13, FBXL8, TMEM44, PITX3, NMD3, EFCAB7, CIBAR1, KIF2A, ANKRD33B, USHBP1, SOWAHB, TMEM68, AXDND1, RPE65, STAG1, MEF2C,
NKAIN3, UNCX, PLA2G15, ZNF655, FGF1, NCAPH2, ADCK5, DNASE2B, ZC3H10, PTP4A2, TBCE, ZNF317, MRPL52, ATL1, MARK3, DCLK1, PI4KA, ATP5F1D, CSMD1, PCDHB4, RAB20, ATP1A1, MANSC4, TMEM221, HIGD2A,
LRRC56, SPACA1, SLC34A3, CSRP3, EIF2AK4, DSC1, SLC27A5, ANKRA2, CPS1, MTMR7, RAB11FIP3, TEX13A, FANCL, ARFGAP3, ZNF597, FANCB, ALX4, CD8A, CBLC, GATA1, ESYT3, GABPA, ARNT, IL12B, DEF6,
BRD9, RAB3A, PXK, NOB1, BLK, PCSK2, OR52I2, SLC4A10, TMEM229A, TAF12, SLC46A3, CCN1, KRTCAP3, CLEC12A, TEKT3, TPPP, SLC35A1, GFER, COL7A1, CBX1, FNTB, COL18A1, SNAI1, HNF1B, PTPRH,
EVC2, NSD1, PHF1, EFTUD2, CNNM3, LRIG3, GPR162, SPATA19, SAA1, MYO1E, PRR3, ZC3H14, GPR137C, CSPG5, AGMO, FCER2, ATP6V1G2, TBC1D8, ESCO2, CD84, MUSTN1, TMEM86A, RAB28, CAPS2, ILF2,
IL20RB, LARS1, PRRG1, RUBCN, OR56A3, PIN1, RXRG, CNN1, PPP1R10, SMYD1, CAND2, FADD, YBX3, NOP2, ZKSCAN2, CTPS2, STRC, ARPP21, TRIM23, PPP1R35, SCMH1, GRM2, RNASEH1, FAM241B, ERC2,
LYSMD2, MAPK10, FXYD7, EFHD2, CA5A, ELL2, PLXND1, TMBIM4, ADA, CNBP, CD44, PDK1, PIP5K1C, INSM1, PCDHA9, BORCS5, PTH2R, PLIN2, CALR, NSMCE4A, SIRPA, GAL3ST3, DOK3, DKK3, FAM110D,
CSPG4, CLSPN, SPP2, MDP1, TSPAN13, BCLAF1, NET1, RSL24D1, LRTM1, DPEP3, HKDC1, BRINP3, GTF2H4, ESPNL, B9D2, H2BC4, ZNF316, MYADML2, MYRIP, SUSD4, CEP68, ZFYVE27, ADAMTS16, STX1A, TESMIN,
BTBD8, A4GNT, C12orf57, ST3GAL5, CCND1, TUT1, SLC15A1, NCEH1, DACT2, SLC16A5, RNF168, GLDN, NTSR2, RAG1, HP1BP3, JSRP1, THBS4, PJA2, SYT16, EPHA4, ARFGEF3, YPEL1, ADAD1, BRSK2, DOCK2,
POFUT4, TNFRSF19, MED9, ADAM20, TAF9, DLG1, CASZ1, ABCA13, GLT8D2, SEC61B, ATP2B1, DHX16, ZNF274, DDX25, PFKM, NDUFAF3, SUN5, WDR4, ERGIC1, PTBP3, GMIP, PARD6B, PAMR1, TMC3, MTPN,
DPPA2, TSSC4, SPPL3, BHLHA9, SPRYD3, PUS7, SLC1A5, SREBF2, CDKL5, PSD, VCPIP1, TNFSF4, DBX2, MARS1, POLR3H, CFLAR, CD1D, CAV2, PDCD1, KLHL42, ZNF668, ZSWIM3, MAP3K11, RGS12, TRIM59,
C7, CUX2, RBM15B, CATSPER1, SIX5, SLC2A10, SQSTM1, CATSPERG, RITA1, MTERF2, DYNLL1, GNB1L, ZSWIM7, GMPPB, PIP4K2C, ICA1, AMMECR1L, MAP10, RBFOX2, TBC1D30, NOTUM, ATF7, ZNF613, TNFRSF11A, C2orf69,
CCNG1, ERF, GCM2, EXOC1, TEKT5, WNT9A, RIPOR1, COX4I2, MIXL1, SENP3, WHR1, SNAI3, ATAD1, CEMIP, ATXN7L3B

Low expression (712):
IFT122, PRSS41, LRCOL1, ACADSB, HAPSTR1, ISCU, ZFP82, SLC5A8, RPP30, POC1B, PWP1, PIKFYVE, SLC35A3, MYCBPAP, OLIG3, KLHL32, LRRC8C, NANS, CST8, FKBP10, PPY, LOC101929469, BATF3, TMF1, USP39,
EVX1, FPGS, GDPD4, CD5L, IGBP1, PKD2L2, LARS2, VPS50, IL27RA, MMEL1, TCEA3, NOTO, OR52H1, PCYOX1L, ATP6AP1, DYRK1A, OSTC, NSUN7, PATL2, TFPI, MIP, TMEM186, CHEK2, ACOXL, CPSF3,
PIK3R4, TAPBP, NOTCH4, ANGEL2, RBBP6, DDX60, OC90, MAB21L2, PAQR5, ELAPOR2, VSIG8, GLO1, COQ7, GEN1, RBM5, SLC24A4, VARS1, ASPNAT, SLC25A17, ZNF454, CDC50B, MEIOB, ZNF23, MYRF, TEX36,
PRPSAP2, NTF4, PGK1, UBE2V2, SPO11, PRDM14, KRT75, MOK, RUSF1, DNAJB4, S100A5, MS4A7, CHORDC1, FAM221B, AGPAT4, C1orf74, CFAP300, CDCA4, UQCRC2, FIG4, SMAD2, GLYAT, NLRC5, BCL6B, TRIM26,
TAMM41, DFFA, UVSSA, PDE3A, BNC2, EAF2, SERTAD4, POLR2B, DYNC1H1, OR11H6, ABCA2, PTRHD1, TOP3A, DTD1, VAC14, COL9A2, CLPTM1, NLRP9, RAD51B, DTWD2, TRIP11, HDAC10, PLEKHM3, VPS37A, GSTCD,
CDIN1, BEND3, ARMC7, SCPEP1, DCUN1D4, FITM1, FGD5, TP53I13, ABT1, ZMPSTE24, TREX1, NFATC2, TSPAN7, TMBIM1, PDE6H, EMC6, RPL13, DDX52, RPL14, ZNF519, ATP2A2, ALOX5, STOML2, PLEKHA1, KIAA0040,
NHSL1, ALMS1, STAMBPL1, A3GALT2, SAMHD1, CREBZF, CAT, WDR46, VEPH1, TMC4, CFAP54, SHC1, ESPL1, FBXO5, PSMG2, ZFP30, FBP1, TGDS, RAD50, MAEL, SOX15, ZNF726, ACTR5, PM20D2, TOP1MT,
GP1BA, TTLL12, ATOX1, PPT2, GPRC5B, SNTB1, HSBP1, SFPQ, REG3G, B4GALNT2, CYP2C18, PEX6, DNHD1, CFAP161, FAH, FAM228A, CPSF2, PLPP4, CEP120, RPL19, FAM209B, SNX29, ENPP4, LNPEP, KIZ,
CASKIN2, DACT1, BOLL, CHST7, NFATC1, MTR, RNASEH2A, SBNO2, LPCAT1, TMEM231, SMARCD3, PCSK4, OVCA2, MEPCE, CIDEC, ECSIT, SOS2, STON2, IDH1, PAIP2, ATP11C, RAD17, TTC34, NANOS1, TSSK4,
RIC8B, SYCP2, ZBTB5, MRGPRE, SCN10A, PRKCH, TYRP1, WDR55, KLK3, SULT1C3, NBAS, SPMIP3, SMIM23, PIK3CG, UBE2V1, EIF4G1, PPL, NAA80, CDCA8, FXR1, FARSA, ZC2HC1C, MKNK1, CCDC127, GPATCH11,
IZUMO1R, SFRP2, RASIP1, SHE, MEOX2, CNIH2, KCTD10, CYP2E1, PIGY, RTRAF, PARP12, ANLN, TMEM67, GPR160, SPATS2, TMEM260, ZFHX3, RBP3, PRCC, SLC30A9, HSPA5, TMEM79, FKBP3, SLCO4C1, ABHD4,
MYLK4, RNF7, CTNNAL1, RSAD1, ERI1, CTDSP1, CEP41, LANCL3, LSM14B, ZBTB25, MTO1, LRSAM1, UBE2Q2, ACTR1A, MAPKBP1, PARVA, LDLR, SHANK2, PHB1, TASP1, ZBTB7B, FCAMR, MRPL19, TAS2R10, NSUN4,
CHAF1A, TBC1D9B, SH3BP5, TMEM26, SEPTIN4, ZFAND2B, MYL9, UQCRC1, TKT, ECH1, RGCC, ADAMTS10, NIPA2, SLC10A7, SPAG7, TBX20, SKP1, TMEM143, AAMP, ZFAT, RIBC2, SYNPO2L, PAPPA2, SSC5D, MCM8,
OR2AG1, EPPIN-WFDC6, GKAP1, AQP7, CD248, AVIL, DMWD, ADAM32, SLC5A11, SNRNP48, TMEM169, GTF2I, WDR35, SPR, PTBP2, ACADS, TMEM209, DERL3, ARL6IP6, SARS1, HEXIM2, TCF23, FIS1, DRAXIN, GLB1L,
FGF3, CDH17, ZNF471, PREPL, MAP3K4, TNFSF13B, HABP4, SIGIRR, ZNF205, TMEM87B, ADGB, MPND, TPP2, HNMT, S1PR2, TMEM219, DCLRE1B, SYT8, LRRC49, SLC27A4, RBBP5, AP5Z1, PGRMC2, ACTL7B, DDX19B,
BMX, RHOB, IBTK, ZNF202, PPP1R27, SLC38A10, GGN, SLC2A1, PCBP3, CMPK1, PTTG1IP, LMO7, P2RY13, JKAMP, CUL4A, PPP4C, LRRC27, DECR1, IGSF23, PCSK7, C8orf58, RBM11, ZCRB1, PLD5, MARK4,
CLOCK, CLK1, PHLPP1, SHLD1, SLC38A1, MZT2A, TNKS, FBXL21P, CYP1B1, SUPV3L1, DNAAF11, SPTSSA, USP50, STX18, SAT2, SNX6, CATSPER2, CCDC89, ATP2C1, AOC3, LETMD1, ZBTB7C, XKR6, HOXA10, COMTD1,
PSTPIP2, CLEC14A, SRSF1, TMEM53, SFT2D2, PNN, GPR75, GPAT3, TMIGD1, COX10, ZBTB41, RALGPS2, SEC11A, CALR3, AMOTL1, LRRC61, TIGD3, INTS2, HAUS1, PDGFRL, SLC22A3, SAV1, SNX4, NAV1, PADI2,
JAG1, MTTP, TEX46, METTL24, CLDN2, KNTC1, PBDC1, RAB21, TRIM38, NTN3, TIMCC, PDK4, NRSN1, MOSPD1, DPM3, METAP1, SUFU, SULT2B1, CEP164, IRX3, SBK3, TP53BP2, CLCN1, MUSK, HADHA,
PI4K2B, NALF1, SACK1E, PRDX5, MFSD6L, BOK, ETNK1, GABBR1, TMEM106B, AHCYL2, SAR1B, AIMP2, TCF7L1, UBE2L3, TRPM3, PANX3, RLBP1, PAK2, POM121L2, RIOX1, CDK11A, RASSF9, NUP93, ADAMTS13, PABPC1L,
RBM4, RTL3, RENBP, DHFR, LAMTOR4, FFAR4, SACK1C, NEURL3, KAT7, ATP1B3, CCDC66, PRAF2, EFCC1, OR7C1, DYNC2H1, TBC1D12, METTL27, SLC71A1, GSTZ1, NOS2, CDC42EP5, GNG7, MBTD1, ARHGAP36, HAND1,
KBTBD3, RUFY2, BCAR1, KLHL24, BCS1L, KLHL1, RCBTB2, PAQR8, RPP21, PPP2R1A, AK7, ARMCX6, ARMC3, MMP15, ADGRE1, CENPF, TYK2, ENKUR, BBC3, MYCL, NRG3, ELP3, PMEL, UPK3B, SLC25A34,
ATRX, HCK, PRC1, NEK9, ZHX2, VPS4B, ESR2, DSCC1, ARHGDIB, C5orf34, HDDC2, SPG7, RBPJ, SIGLEC8, AP4M1, BCL2L12, SEMA4B, ODR4, SREBF1, RAB8A, MMACHC, ZNF462, NDRG4, SALL4, TPRG1L,
NFATC3, ERICH6B, KIRREL2, EPAS1, PTPN22, NANOS3, EML3, MSH5, ZNF2, BSG, SLC19A1, CTNS, PNRC1, UPK1B, LIMK1, BBOX1, UPK3BL1, CACUL1, DENND2C, CAP1, VCP, TBC1D10C, PCYT2, PKNOX1, ELF3,
ADAM28, HGFAC, SPIN4, TXNDC5, PAX2, CCDC182, WDPCP, KTI12, TIMM23, MAP6D1, ATXN10, SYTL5, RALA, DOCK6, KIF12, UBA1, TRIM39, TCERG1L, SLC1A4, RBM45, PLA2G1B, CHIC2, SNCG, PCSK6, CREB3L1,
PIGV, LSP1, ODF2L, CLEC4D, CCDC51, NSRP1, PKP4, CHAT, COPG2, ZC3H11D, FTMT, PHKG2, CAVIN3, SNAPC4, RASSF8, PSTPIP1, TRMT10A, SRP72, C16orf54, NXF1, LRRC43, ARFIP1, USP6NL, CHFR, BUB3,
LRIF1, TOMM40, NAT1, GP1BB, SLC25A25, CEBPG, C14orf93, NKAIN4, STK31, CD8B, TNFSF14, LVRN, CDKN2A, HIPK1, TRPM5, GSTM2, ABCC2, GREM2, VWF, CNTRL, MMP7, TOP2A, ETFRF1, LSM12, PHF6,
HSD17B13, ZPBP, NGDN, TRNT1, PITX1, RIT1, AXIN1, APLF, EGFL8, ASB11, SOX10, ENTPD2, GPC2, LETM1, MBNL1, ZNF276, TJP3, PAPSS1, AKAP8, HOOK3, FBXW2, INPP5A, REPS1, CHRNA3, TBX2,
VAT1, LAG3, UBE2T, CD300LG, PAPLN, UBE2J1, EIF4EBP3, TMOD1, KLHL9, MIEN1, ASB14, ASCC2
